Organism: Gallus gallus
Source: Gene Ontology annotations
Aspect: molecular function
Evidence codes: IBA biological aspect of ancestor; IEA electronic annotation; ISS sequence or structural similarity

Genes annotated directly (8):
- GABRA1 (gamma-aminobutyric acid type A receptor alpha1 subunit): contributes to, ISS | enables, ISS
- GABRA3 (gamma-aminobutyric acid type A receptor alpha3 subunit): enables, IEA
- GABRA5 (gamma-aminobutyric acid type A receptor alpha5 subunit): enables, IEA
- GABRB3 (gamma-aminobutyric acid type A receptor beta3 subunit): contributes to, IBA; IEA; ISS | enables, IEA; ISS
- GABRE (gamma-aminobutyric acid type A receptor gamma3 subunit): enables, IEA
- GABRG2 (gamma-aminobutyric acid type A receptor gamma2 subunit): contributes to, ISS; IEA | enables, ISS
- GABRP (gamma-aminobutyric acid type A receptor pi subunit): contributes to, IBA | enables, IEA
- LOC428967 (gamma-aminobutyric acid receptor subunit pi-like): contributes to, IBA | enables, IEA

Genes annotated directly: contributes to, IBA (5):
- GABRD (gamma-aminobutyric acid type A receptor delta subunit)
- GABRQ (gamma-aminobutyric acid (GABA) A receptor, theta)
- GABRR1 (gamma-aminobutyric acid type A receptor rho1 subunit)
- GABRR2 (gamma-aminobutyric acid type A receptor rho2 subunit)
- GABRR3 (gamma-aminobutyric acid type A receptor rho3 subunit)

GO term: GABA-gated chloride ion channel activity
Enables the transmembrane transfer of a chloride ion by a channel that opens when GABA has been bound by the channel complex or one of its constituent parts.
Identifier: GO:0022851
Parent terms: is a chloride channel activity; is a transmitter-gated monoatomic ion channel activity; is a ligand-gated monoatomic anion channel activity
